vasopressin receptor activity
Homo sapiens, Gene Ontology annotations

Combining with vasopressin to initiate a change in cell activity.

Identifier: GO:0005000
Parent terms: is a G protein-coupled peptide receptor activity
Aspect: molecular function
Evidence codes: IBA biological aspect of ancestor; IDA direct assay; IEA electronic annotation; ISS sequence or structural similarity; TAS traceable author statement

Genes annotated directly (7):
- AVPR1A (arginine vasopressin receptor 1A): enables, TAS PMID:10858434; IDA PMID:9322919; IEA; IBA
- AVPR1B (arginine vasopressin receptor 1B): enables, IDA PMID:15528211; TAS PMID:7805841; IDA PMID:9322919; IEA; 1 more
- AVPR2 (arginine vasopressin receptor 2): enables, IDA PMID:1534149; IDA PMID:33664408; IDA PMID:33742150; TAS PMID:8882880; 3 more
- INPP5K (inositol polyphosphate-5-phosphatase K): enables, ISS; IEA
- NLRP6 (NLR family pyrin domain containing 6): enables, ISS; IBA
- NPSR1 (neuropeptide S receptor 1): enables, IEA
- OXTR (oxytocin receptor): enables, IEA; IBA
